sarcoglycan complex
Homo sapiens, Harmonizome dataset COMPARTMENTS Curated Protein Localization Evidence Scores

A protein complex formed of four sarcoglycans plus sarcospan; there are six known sarcoglycans: alpha-, beta-, gamma-, delta-, epsilon- and zeta-sarcoglycan; all are N-glycosylated single-pass transmembrane proteins. The sarcoglycan-sarcospan complex is a subcomplex of the dystrophin glycoprotein complex, and is fixed to the dystrophin axis by a lateral association with the dystroglycan complex. (Gene Ontology, GO_0016012)

Set type: cellular component
Association: protein-cellular component associations by integrating evidence from manual literature curation
Measurement: association by literature curation

Genes (6):
- SGCG (sarcoglycan gamma)
- SGCE (sarcoglycan epsilon)
- SGCD (sarcoglycan delta)
- SGCB (sarcoglycan beta)
- SGCZ (sarcoglycan zeta)
- SGCA (sarcoglycan alpha)
